# double-strand break repair involved in meiotic recombination

Organism: Xenopus tropicalis
Source: Gene Ontology annotations
Aspect: biological process
Evidence codes: IBA biological aspect of ancestor; IEA electronic annotation; ISS sequence or structural similarity

The repair of double-strand breaks in DNA via homologous and nonhomologous mechanisms to reform a continuous DNA helix that contributes to reciprocal meiotic recombination.

Genes annotated directly (4):
- brip1 (BRCA1 interacting DNA helicase 1): involved in, IBA
- fignl1 (fidgetin-like 1): acts upstream of or within, ISS
- fancd2 (FA complementation group D2): involved in, IBA
- brme1 (break repair meiotic recombinase recruitment factor 1): acts upstream of or within, IEA

Identifier: GO:1990918
Parent terms: is a double-strand break repair; is a meiotic cell cycle process; part of reciprocal meiotic recombination
